# premature ascospore release from ascus

Organism: Schizosaccharomyces pombe
Source: PomBase single-locus phenotype annotations

A cellular process phenotype in which the occurrence of ascospore release from an ascus begins earlier than normal.

Genes whose perturbation gives this phenotype (1):
- aah3 (GPI-anchored glycosyl hydrolase family 13 protein): aah3delta (deletion, microscopy) PMID:16751704; aah3-E253A (amino_acid_mutation, Not assayed or wild type, microscopy) PMID:16751704; aah3-D229A (amino_acid_mutation, Not assayed or wild type, microscopy) PMID:16751704

Identifier: FYPO:0004534
Synonyms: advanced ascospore release from ascus
Parent terms: is a abnormal ascospore release from ascus
